Organism: Canis lupus familiaris
Source: Gene Ontology annotations
Aspect: cellular component
Evidence codes: IBA biological aspect of ancestor; IEA electronic annotation

Genes annotated directly (2):
- PAN2 (poly(A) specific ribonuclease subunit PAN2): part of, IEA; IBA
- PAN3 (poly(A) specific ribonuclease subunit PAN3): part of, IEA

GO term: PAN complex
A complex that possesses poly(A)-specific ribonuclease activity; catalyzes the message-specific shortening of mRNA poly(A) tails. Contains at least two subunits, known as Pan2p and Pan3p in Saccharomyces.
Identifier: GO:0031251
Synonyms: poly(A) nuclease complex
Parent terms: is a exoribonuclease complex; part of cytoplasm
